# Lack of peer relationships

Organism: Homo sapiens
Source: Human Phenotype Ontology gene annotations

The state of not having relationships with peers outside of school or organized activity appropriate to developmental level. This may be caused by behavioral or physical barriers.

Genes with this phenotype in their diseases (10):
- AP2M1 (adaptor related protein complex 2 subunit mu 1): Epilepsy with myoclonic-atonic seizures (ORPHA:1942, frequent)
- CHD2 (chromodomain helicase DNA binding protein 2): Epilepsy with myoclonic-atonic seizures (ORPHA:1942, frequent)
- MECP2 (methyl-CpG binding protein 2): autistic disorder (OMIM:300496)
- NEXMIF (neurite extension and migration factor): Epilepsy with myoclonic-atonic seizures (ORPHA:1942, frequent)
- NLGN3 (neuroligin 3): autism, susceptibility to, X-linked 1 (OMIM:300425)
- NLGN4X (neuroligin 4 X-linked): autism, susceptibility to, X-linked 2 (OMIM:300495)
- SCN1A (sodium voltage-gated channel alpha subunit 1): Epilepsy with myoclonic-atonic seizures (ORPHA:1942, frequent)
- SLC2A1 (solute carrier family 2 member 1): Epilepsy with myoclonic-atonic seizures (ORPHA:1942, frequent)
- SLC6A1 (solute carrier family 6 member 1): Epilepsy with myoclonic-atonic seizures (ORPHA:1942, frequent)
- SYNGAP1 (synaptic Ras GTPase activating protein 1): Epilepsy with myoclonic-atonic seizures (ORPHA:1942, frequent)

Identifier: HP:0002332
Parent terms: is a Abnormal peer relationships
